# Mullerian agenesis

Organism: Homo sapiens
Source: Enrichr library Rare Diseases GeneRIF Gene Lists
Set type: genes associated with a disease
Resource: https://www.ncbi.nlm.nih.gov/gene/about-generif

Genes (45):
LAMC1, HOXA10, OXTR, ESR1, G6PC3, SHOX, GJB2, TP63, LHX1, H19, WNT5A, GATA4, FMR1, FGF8, SRD5A2, GALT, HNF1A, TBX3, TP53, MMP14, HOXA13, CTNNB1, WNT4, LRP10, WNT7A,
PAX2, EMX2, HOXA11, CAV3, CFTR, RBM8A, HOXA9, MSX1, TBX6, HNF1B, PBX1, AR, AMH, AMHR2, HOXA7, TBX5, DLG1, WNT9B, LHFPL5, TSPY1
